ACVR2A
Homo sapiens, miEAA, miRTarBase mature

microRNAs (37):
hsa-miR-548x-5p hsa-miR-6809-5p hsa-miR-1276 hsa-miR-192-5p hsa-miR-5189-5p hsa-miR-497-5p hsa-miR-504-5p hsa-miR-552-5p hsa-miR-424-5p hsa-miR-378g hsa-miR-1468-3p hsa-miR-16-5p hsa-miR-548g-5p hsa-miR-548aw hsa-miR-561-3p hsa-miR-570-5p hsa-miR-548ba hsa-miR-3187-5p hsa-miR-10b-5p hsa-miR-548aj-5p hsa-miR-2278 hsa-miR-6838-5p hsa-miR-15b-5p hsa-miR-302c-5p hsa-miR-195-5p
hsa-miR-186-5p hsa-miR-583 hsa-miR-4486 hsa-miR-6860 hsa-miR-10a-5p hsa-miR-15a-5p hsa-miR-4311 hsa-miR-1285-3p hsa-miR-548ag hsa-miR-612 hsa-miR-548f-5p hsa-miR-548ai
